Set: Hedgehog ligand biogenesis
Species: Homo sapiens
Database: Harmonizome dataset Reactome Pathways 2014
Link: http://www.reactome.org/PathwayBrowser/#/R-HSA-5358346
Set type: pathway

Genes (64):
PSMD6, PSMC2, OS9, PSMB4, SCUBE2, UBB, PSMA5, PSMB10, PSMD2, SEL1L, VCP, PSMB7, PSMD8, PSME3, PSMB2, UBC, PSMD9, PSME1, RPS27A, PSMC4, DISP2, PSME4, PSMC6, PSMD14, PSMB1,
SYVN1, ADAM17, PSMA6, PSMD12, PSMA7, PSMB6, ERLEC1, PSMA2, PSMF1, UBA52, PSMA3, PSMD7, PSMD4, SHH, PSMD11, PSMD1, DHH, PSMA8, NOTUM, PSMD3, PSMB11, DERL2, PSMD13, PSMA1, PSMD5,
PSMC3, PSMD10, PSMC5, PSMC1, GPC5, PSMB3, PSMB8, HHAT, PSMB5, PSMB9, PSME2, P4HB, IHH, PSMA4
